microRNA set: GO0048193 golgi vesicle transport
Species: Homo sapiens
Database: miEAA, miRWalk GO mature

microRNAs (21):
hsa-miR-186-5p hsa-miR-148a-3p hsa-miR-17-5p hsa-miR-142-3p hsa-miR-196a-5p hsa-miR-101-3p hsa-miR-1296-5p hsa-miR-140-3p hsa-miR-375-3p hsa-miR-335-5p hsa-miR-93-5p hsa-miR-24-3p hsa-miR-130b-3p hsa-miR-16-5p hsa-miR-15a-5p hsa-miR-124-3p hsa-miR-769-5p hsa-miR-484 hsa-miR-99a-5p hsa-let-7b-5p hsa-miR-151a-5p
